Organism: Rattus norvegicus
Source: DrugCentral

Targets (4):
- Cacna1a (calcium voltage-gated channel subunit alpha1 A): gating inhibitor; pIC50 6.5; ion channel
- Scn4a (sodium voltage-gated channel alpha subunit 4): pIC50 6.3; ion channel
- Scn2a (sodium voltage-gated channel alpha subunit 2): pIC50 6.3; ion channel
- Cacna1e (calcium voltage-gated channel subunit alpha1 E): gating inhibitor; pIC50 6.4; ion channel

Compound: mibefradil
